Disease: proteosome-associated autoinflammatory syndrome 5
Species: Rattus norvegicus
Database: Rat Genome Database disease ontology annotations
Description: A proteasome-associated autoinflammatory syndrome that is characterized by recurrent, polymorphic disseminated cutaneous rash with annular lesions, non-specific lymphocytic infiltration, fever, failure to thrive, persistent hepatosplenomegaly, emaciated face, long slender fingers, levated acute-phase reactants and microcytic anemia and that has material basis in homozygous mutation in the PSMB10 gene on chromosome 16q22.
Identifier: DOID:0060919
Synonyms: PRAAS5; PROTEASOME-ASSOCIATED AUTOINFLAMMATORY SYNDROME 5
Parent terms: is a autosomal recessive disease; is a proteasome-associated autoinflammatory syndrome
Evidence codes: ISO sequence orthology

Genes annotated directly (1):
- Psmb10 (proteasome 20S subunit beta 10): ISO from OMIM; ISO from ClinVar PMID:25741868
